Assembly Of ORC Complex At Origin Of Replication R-HSA-68616
Homo sapiens, Enrichr library Reactome 2022

Set type: genes taking part in a curated pathway
Resource: https://reactome.org/download-data

Genes (38):
H2AC14, ORC3, H2BC12, H2BC12L, H2BC11, H2BC26, ORC6, H2AB1, H2AC19, ORC4, H2BC5, H2BC1, H2BC4, H2BC21, H2BC15, H2AC7, H4C15, H3-3B, SLC25A2, KPNB1, H2BC9, H2BC3, KPNA6, H2BC17, H3C7,
H2AC6, H2AZ2, H2AJ, ORC5, H3C13, H2BC14, H2AZ1, H2AX, H2BC13, H2AC4, KPNA1, H2AC20, SLC25A15
